Organism: Homo sapiens
Source: Enrichr library DisGeNET
Set type: genes associated with a disease
Resource: https://www.disgenet.org

Genes (173):
LHCGR, H2BW1, TAF4B, XIAP, FAS, WT1, GJA1, XPC, MAP3K1, CATSPER2, PRY, DDX4, PTPRD, CFTR, TGFB1I1, ART3, BOLL, STRA8, GAA, MICA, PRM2, GSTM1, MAGT1, NPHS2, SBF1,
GALNT12, FAT1, USP9Y, BPY2, BRD2, LINC01828, ZMYND15, NLRP14, MIR506, EIF1AY, BTNL2, VCY, HJV, DAZL, SOHLH1, CASP3, ANOS1, MTHFR, NALF1, KDM5D, MAGEB4, OAT, GSTP1, AR, SLC9A3,
AZF1, DMRT1, CFB, CDY2A, CD44, PGD, FKBP6, DIABLO, MSH5, IL12A-AS1, BRCA2, HFE, HORMAD1, LINC02150, MIR122, MOBP, IAPP, DMRT3, RBM5, APP, SYCP3, TSPYL1, VAMP7, RPS4Y2, ERCC1,
SPATA25, HSFY2, NANOS1, SLCO5A1, ATM, DMPK, DAZ3, CREM, TDRKH, SCP2, MARCO, ZFPM2, ABL2, MLH3, NXF2, GSTT1, RAP1A, FSHR, STEAP3, AAAS, HSF2, RNF14, KISS1R, SRY, PLK4,
SOX3, ALB, HSPA2, HPGDS, CDY2B, MCM8, PSMC3IP, PANK2, CD47, GATA4, FSHB, NR0B1, YBX2, TNP2, TNP1, SOX9, TTTY13, FASLG, WWOX, CTNNBL1, DDX3Y, PMS2, ETV5, CEP19, WIPF3,
LHB, TSBP1, E2F1, SERPINA5, ALPI, MAST2, RBMY1A1, RERE, PTK2, DNMT1, CDY1, CHSY1, TEX15, MLH1, SOX5, HLA-DRA, STS, ANK1, NR5A1, WASL, TEX11, NPAS2, PRY2, BCL2, ERCC2,
DDR1, GOPC, STRC, HSFY1, USP26, MIR188, PARP2, XKRY, MTR, SPATA17, DDX25, DAZ1, CYP3A4, ESR1, DNMT3L, DAZ2, SRD5A2, PLCH2, BLM, USP2, SNRNP70, XRCC1, ADGRG2

Gene set: Azoospermia
